# SU-6668

Organism: Homo sapiens
Source: DSigDB
Evidence: kinase inhibitor profiling, MRC panel

Targets (23):
- CSNK1D (casein kinase 1 delta): 10.0% of control activity at 10.00uM
- MARK3 (microtubule affinity regulating kinase 3): 12.0% of control activity at 10.00uM
- MAPK15 (mitogen-activated protein kinase 15): 6.0% of control activity at 10.00uM
- RPS6KA1 (ribosomal protein S6 kinase A1): 4.0% of control activity at 10.00uM
- YES1 (YES proto-oncogene 1, Src family tyrosine kinase): 9.0% of control activity at 10.00uM
- PIM3 (Pim-3 proto-oncogene, serine/threonine kinase): 14.0% of control activity at 10.00uM
- CHEK2 (checkpoint kinase 2): 4.0% of control activity at 10.00uM
- PHKA2 (phosphorylase kinase regulatory subunit alpha 2): 5.0% of control activity at 10.00uM
- AURKC (aurora kinase C): 10.0% of control activity at 1.00uM; 1.0% of control activity at 10.00uM
- SRPK1 (SRSF protein kinase 1): 15.0% of control activity at 10.00uM
- BRSK2 (BR serine/threonine kinase 2): 5.0% of control activity at 10.00uM
- ROCK2 (Rho associated coiled-coil containing protein kinase 2): 10.0% of control activity at 10.00uM
- AURKB (aurora kinase B): 3.0% of control activity at 1.00uM; 2.0% of control activity at 10.00uM
- RPS6KA3 (ribosomal protein S6 kinase A3): 11.0% of control activity at 10.00uM
- FGFR1 (fibroblast growth factor receptor 1): 8.0% of control activity at 10.00uM
- RPS6KB1 (ribosomal protein S6 kinase B1): 2.0% of control activity at 10.00uM
- STK3 (serine/threonine kinase 3): 4.0% of control activity at 10.00uM
- PRKAA2 (protein kinase AMP-activated catalytic subunit alpha 2): 8.0% of control activity at 10.00uM
- TBK1 (TANK binding kinase 1): 4.0% of control activity at 10.00uM
- CHEK1 (checkpoint kinase 1): 8.0% of control activity at 10.00uM
- PDK1 (pyruvate dehydrogenase kinase 1): 11.0% of control activity at 10.00uM
- IKBKE (inhibitor of nuclear factor kappa B kinase subunit epsilon): 8.0% of control activity at 10.00uM
- MAP2K1 (mitogen-activated protein kinase kinase 1): 10.0% of control activity at 10.00uM
